Set: gpr143
Species: Homo sapiens
Database: Harmonizome dataset GeneRIF Biological Term Annotations
Description: G protein-coupled receptor 143. This gene encodes a protein that binds to heterotrimeric G proteins and is targeted to melanosomes in pigment cells. This protein is thought to be involved in intracellular signal transduction mechanisms. Mutations in this gene cause ocular albinism type 1, also referred to as Nettleship-Falls type ocular albinism, a severe visual disorder. A related pseudogene has been identified on chromosome Y. [provided by RefSeq, Dec 2009] (NCBI Entrez Gene Database, 4935)
Set type: biological term
Association: gene-biological term associations from literature-supported statements describing functions of genes
Measurement: association by literature curation

Genes (4):
MC1R, GPR143, TYR, OCA2
